Disease: Fuchs endothelial corneal dystrophy
Species: Homo sapiens
Database: Orphanet rare diseases and associated genes
Description: A disorder that is the most frequent form of posterior corneal dystrophy and is characterized by excrescences on a thickened Descemet membrane (corneal guttae), generalized corneal edema, with gradually decreased visual acuity.
Identifier: ORPHA:98974
Parent terms: is a Posterior corneal dystrophy

Associated genes (5):
- AGBL1 (AGBL carboxypeptidase 1): disease-causing germline mutation(s), PMID:24094747
- COL8A2 (collagen type VIII alpha 2 chain): disease-causing germline mutation(s), PMID:18464802
- SLC4A11 (solute carrier family 4 member 11): disease-causing germline mutation(s), PMID:20848555
- TCF4 (transcription factor 4): disease-causing germline mutation(s), PMID:23185296
- ZEB1 (zinc finger E-box binding homeobox 1): disease-causing germline mutation(s) (loss of function), PMID:20036349
